# pore complex

Organism: Xenopus laevis
Source: Gene Ontology annotations
Aspect: cellular component
Evidence codes: IEA electronic annotation

A protein complex providing a discrete opening in a membrane that allows the passage of gases and/or liquids.

Genes annotated directly (3):
- pdzd11.L (PDZ domain containing 11 L homeolog): part of, IEA
- tspan33.L (tetraspanin 33 L homeolog): part of, IEA
- tspan33.S (tetraspanin 33 S homeolog): part of, IEA

Further genes annotated to more specific terms (7):
c7.S, c9.L, c8b.L, c6.2.L, c8g.S, c6.L, c8a.L

Identifier: GO:0046930
Synonyms: pore
Parent terms: is a membrane protein complex
Child terms with annotated genes: membrane attack complex (7)
